Gene set: NCF1
Species: Homo sapiens
Database: Harmonizome dataset Pathway Commons Protein-Protein Interactions
Description: neutrophil cytosolic factor 1. The protein encoded by this gene is a 47 kDa cytosolic subunit of neutrophil NADPH oxidase. This oxidase is a multicomponent enzyme that is activated to produce superoxide anion. Mutations in this gene have been associated with chronic granulomatous disease. [provided by RefSeq, Jul 2008] (NCBI Entrez Gene Database, 653361)
Link: http://www.ncbi.nlm.nih.gov/gene/653361
Set type: interacting protein
Association: protein-protein associations from low-throughput or high-throughput protein-protein interaction data
Measurement: association by data aggregation

Genes (54):
- AKT1 (AKT serine/threonine kinase 1)
- PASK (PAS domain containing serine/threonine kinase)
- IL4R (interleukin 4 receptor)
- ABI1 (abl interactor 1)
- CSNK2B (casein kinase 2 beta)
- GP1BB (glycoprotein Ib platelet subunit beta)
- MYBPC1 (myosin binding protein C1)
- MAPK3 (mitogen-activated protein kinase 3)
- PRKCA (protein kinase C alpha)
- WBP11 (WW domain binding protein 11)
- SRSF2 (serine and arginine rich splicing factor 2)
- CTTN (cortactin)
- ACTA2 (actin alpha 2, smooth muscle)
- CYBA (cytochrome b-245 alpha chain)
- GNAI1 (G protein subunit alpha i1)
- NCF2 (neutrophil cytosolic factor 2)
- SYN1 (synapsin I)
- NFKB1 (nuclear factor kappa B subunit 1)
- PAK1 (p21 (RAC1) activated kinase 1)
- TAGLN (transgelin)
- CAV1 (caveolin 1)
- FASLG (Fas ligand)
- GMNN (geminin DNA replication inhibitor)
- ACTG1 (actin gamma 1)
- MYBPC3 (myosin binding protein C3)
- MAPK9 (mitogen-activated protein kinase 9)
- MAPK14 (mitogen-activated protein kinase 14)
- CYBB (cytochrome b-245 beta chain)
- ACTB (actin beta)
- MGAM (maltase-glucoamylase)
- MSN (moesin)
- PRKDC (protein kinase, DNA-activated, catalytic subunit)
- KHDRBS1 (KH RNA binding domain containing, signal transduction associated 1)
- CSNK2A2 (casein kinase 2 alpha 2)
- RAC1 (Rac family small GTPase 1)
- PRKACA (protein kinase cAMP-activated catalytic subunit alpha)
- GP6 (glycoprotein VI platelet)
- ABL1 (ABL proto-oncogene 1, non-receptor tyrosine kinase)
- TGFB1I1 (transforming growth factor beta 1 induced transcript 1)
- TRAF4 (TNF receptor associated factor 4)
- IRAK4 (interleukin 1 receptor associated kinase 4)
- MAPK1 (mitogen-activated protein kinase 1)
- TRIM9 (tripartite motif containing 9)
- GAA (alpha glucosidase)
- RELA (RELA proto-oncogene, NF-kB subunit)
- NOXA1 (NADPH oxidase activator 1)
- PRKCB (protein kinase C beta)
- WASF1 (WASP family member 1)
- SYTL1 (synaptotagmin like 1)
- PRKCD (protein kinase C delta)
- CSNK2A1 (casein kinase 2 alpha 1)
- NCF4 (neutrophil cytosolic factor 4)
- GNAI2 (G protein subunit alpha i2)
- PRKCZ (protein kinase C zeta)
